Organism: Mus musculus
Source: Enrichr library MGI Mammalian Phenotype 2017
Set type: genes associated with a phenotype

Genes (32):
Aire, Cd1d1, Cd27, Cd40lg, Cd70, Cd86, E2f1, Fads1, Foxp3, Gpr15, HLA-DQB1, Ier3, Ikbkg, Il2, Il2rb, Lgals9, Map3k14, Marchf1, Mir125a, Mir155, Nfkb1, Nfkbia, Pdcd1, Pip4k2c, Tespa1,
Thbs1, Themis, Traf3ip3, Vdr, Xcl1, Zap70, Zfp335

Gene list: MP:0004974 decreased regulatory T cell number
